Exc L3-5 FEZF2 ASGR2 - Brain
Homo sapiens, Enrichr library HuBMAP ASCTplusB augmented 2022

Set type: marker genes of a cell type
Resource: https://hubmapconsortium.github.io/ccf-asct-reporter/

Genes (102):
AC009967.3, AC016712.1, ACOT11, AICDA, AL049794.1, AMD1P4, ANKS4B, ASB18, ATXN3, BEND2, BNIP3P28, C5AR2, CA5A, CA6, CASP16P, CCDC122, CCL16, CCL22, CCL28, CEACAM22P, CFAP69, CLNK, CNR2, CTC-539A10.7, CTCFL,
CTD-2521M24.4, CTRC, CYP1A2, CYP2B6, CYP4F8, F2RL3, GFI1B, GTF2IP7, HCAR1, HRH4, HSD17B2, HYKK, IDO2, IKZF3, IYD, KB-1980E6.2, KCNA7, KCNMB1, KIR3DX1, KLRD1, LOC105376457, LRRC74B, MAGEA10, MDS2, MEFV,
MOGAT3, MRPS17P1, MS4A2, NANOG, NEK5, NIBAN3, OR51E2, OR7D2, PCDHB1, PDE6A, PLA2G2C, PPP5D1P, RHD, RNF222, RP1-217P22.2, RP11-169L17.3, RP11-229P13.2, RP11-2I17.1, RP11-307A17.2, RP11-346I3.2, RP11-386I23.1, RP11-428G5.7, RP11-44D5.1, RP11-44F14.1, RP11-455G16.1,
RP11-483G21.3, RP11-570L14.1, RP11-597G23.1, RP11-74M13.4, RP5-1000K24.2, SAG, SLC14A2, SLC19A4P, SLC28A2, SLC35E3, SLC36A2, SLC52A1, SLFN12L, SMIM31, SPIB, SULT2A1, TCF23, TMEM213, TMPRSS11BNL, TOGARAM2, TPTE2P2, TTC16, UGT1A1, UPB1, VENTXP4,
YWHAQP5, ZNF556
